# hsa-miR-1257

Organism: Homo sapiens
Source: Harmonizome dataset TargetScan Predicted Conserved microRNA Targets
Set type: microRNA
Association: target gene-microRNA associations predicted using conserved miRNA seed sequences
Measurement: association by computational motif search

microRNA 1257. microRNAs (miRNAs) are short (20-24 nt) non-coding RNAs that are involved in post-transcriptional regulation of gene expression in multicellular organisms by affecting both the stability and translation of mRNAs. miRNAs are transcribed by RNA polymerase II as part of capped and polyadenylated primary transcripts (pri-miRNAs) that can be either protein-coding or non-coding. The primary transcript is cleaved by the Drosha ribonuclease III enzyme to produce an approximately 70-nt stem-loop precursor miRNA (pre-miRNA), which is further cleaved by the cytoplasmic Dicer ribonuclease to generate the mature miRNA and antisense miRNA star (miRNA*) products. The mature miRNA is incorporated into a RNA-induced silencing complex (RISC), which recognizes target mRNAs through imperfect base pairing with the miRNA and most commonly results in translational inhibition or destabilization of the target mRNA. The RefSeq represents the predicted microRNA stem-loop. [provided by RefSeq, Sep 2009] (NCBI Entrez Gene Database, 100302168)

Genes (198):
NUDT17, CCDC85C, NDST3, NLGN1, ATP6V0E2, YKT6, PLAG1, GRP, ADGRG4, UBE2D3, CLLU1, SERBP1, NDST2, PDZD2, TASOR, KCTD12, FOXP2, ZNF292, TIPARP, CSNK1G1, DENND6A, NAT8, PURA, VAMP7, USP32,
SFXN5, WNT2B, FAM13A, TBC1D15, H3-3B, USP6, NUDT4, DMXL2, ARID1A, ALG13, PRPF19, PRUNE2, SENP1, ARG2, BMP4, SIAH2, MTDH, ANKRD40, MYNN, UBQLN1, H3-3A, TENM2, SLC23A3, CSTF1, PHF1,
REV3L, FEZ2, FRMPD4, HHLA2, CBX5, NEUROD6, NBEA, SP1, CCDC178, NPLOC4, DACT3, ATF7, RBMS2, ROBO2, STIM2, FOXN3, LHX1, SMC1A, SPATA6, TAB3, KDM5A, TXLNA, CLTC, PPP1CB, UBE2F,
NACC2, TMEM248, GCNT1, SIKE1, DTD2, HS3ST1, ERC1, ERN2, OAZ2, ACVR1B, PGAP1, USP9Y, SYT11, CITED2, EPHB2, LOC100507462, AQP4, TSC22D3, UBE2E2, SEMA6D, LPP, ELAVL2, NCOA2, MEF2A, KDR,
PRG4, ADAMTS19, PATE3, DNAJC6, SPAG6, SRSF7, CACNG3, SPIRE1, PER3, IPO5, ARFGEF3, ZMAT4, ENPEP, SEPTIN11, MAPK1IP1L, DPF2, MAP1A, FZD4, HCCS, GAB1, PRPF38A, ST18, FBXL2, LATS2, PCGF3,
PPP6R3, SAR1A, MBD2, PRRT4, ZNF609, CNTD1, FBXL14, PID1, ZFP62, ENC1, APC, UBE2D4, KCNA1, LEMD2, COL4A4, ARCN1, GAPVD1, PPM1E, TMEM229B, STAMBP, PARVA, UBE2QL1, RAD23B, ASB1, EBF4,
LYRM7, GPR155, MAP2, RDH10, PTAR1, MYO6, ETV1, CTTNBP2NL, DELE1, CPSF6, BACH1, STX1B, ARHGAP29, ZNF398, CTDSPL, DDHD1, MBLAC2, CHST11, DDX3X, TTC9, L2HGDH, C17orf75, CNP, FYCO1, BNC2,
PTPN3, SPRY3, NUCKS1, EIF5, PURB, SLC22A23, HIC2, USP9X, ADRA2B, RGS5, TEAD1, BCAT1, XYLT1, DCAF10, PLXNA2, TAOK1, SH3PXD2A, AGO1, UBN2, LINC02898, KLF13, BCL11B, SOX12

Link: http://www.targetscan.org/cgi-bin/targetscan/vert_70/targetscan.cgi?mirg=hsa-miR-1257
